Organism: Homo sapiens
Source: miEAA, NPInter precursor

microRNAs (2):
- hsa-mir-150
- hsa-mir-181d

microRNA set: CREBZF
